# Mucosal Associated Invariant T CL0000940

Organism: Homo sapiens
Source: Enrichr library Azimuth Cell Types 2021
Set type: marker genes of a cell type
Resource: https://azimuth.hubmapconsortium.org/

Genes (14):
CEBPD, CTSW, CXCR6, DUSP2, GZMA, GZMK, IL7R, KLRB1, KLRG1, NCR3, NKG7, PRSS35, RBM24, SLC4A10
